Set: Cellular Response to Low-Density Lipoprotein Particle Stimulus (GO:0071404)
Species: Homo sapiens
Database: Enrichr library GO Biological Process 2026
Set type: genes annotated to a Gene Ontology biological process
Resource: http://www.geneontology.org/

Genes (27):
- ABCA1 (ATP binding cassette subfamily A member 1)
- ADTRP (androgen dependent TFPI regulating protein)
- AKT1 (AKT serine/threonine kinase 1)
- APP (amyloid beta precursor protein)
- CD36 (CD36 molecule (CD36 blood group))
- CD68 (CD68 molecule)
- CD81 (CD81 molecule)
- CD9 (CD9 molecule)
- CDH13 (cadherin 13)
- CES1 (carboxylesterase 1)
- FCER1G (Fc epsilon receptor Ig)
- ITGB1 (integrin subunit beta 1)
- ITGB2 (integrin subunit beta 2)
- LDLR (low density lipoprotein receptor)
- LPL (lipoprotein lipase)
- MIA3 (MIA SH3 domain ER export factor 3)
- MYD88 (MYD88 innate immune signal transduction adaptor)
- PPARG (peroxisome proliferator activated receptor gamma)
- RXRA (retinoid X receptor alpha)
- SREBF2 (sterol regulatory element binding transcription factor 2)
- SYK (spleen associated tyrosine kinase)
- TGFB1 (transforming growth factor beta 1)
- TICAM1 (TIR domain containing adaptor molecule 1)
- TLR4 (toll like receptor 4)
- TLR6 (toll like receptor 6)
- TREM2 (triggering receptor expressed on myeloid cells 2)
- TXNIP (thioredoxin interacting protein)
